Gene set: cytosolic transport (GO:0016482)
Species: Caenorhabditis elegans
Database: WormEnrichr library GO Biological Process AutoRIF
Set type: genes linked to the term through PubMed papers that mention both

Genes (46):
atfs-1 ccpp-1 cdf-1 cdf-2 chat-1 chn-1 cil-7 clh-1 ctn-1 ctns-1 daf-11 daf-16 daf-2 deb-1 dyn-1 egl-4 ehs-1 hda-4 hid-1 hmgs-1 hsf-1 icln-1 jamp-1 laat-1 lgg-1
lig-4 nhx-2 nuo-1 ocr-2 odr-1 odr-3 pept-1 pst-2 rab-3 slo-1 smo-1 sur-7 tiar-2 tra-3 ubc-18 ubc-20 ubc-22 ucr-11 ulp-4 unc-68 wht-6
